OFF-bipolar cell
Danio rerio, ZFIN single-gene phenotypes, by affected structure or process

A bipolar neuron found in the retina and having connections with photoreceptors cells and neurons in the outer half of the inner plexiform layer. These cells hyperpolarize in response to light stimulation of their corresponding photoreceptors.

Identifier: ZFA:0009320
Synonyms: OFF-bipolar cells
Parent terms: is a retinal bipolar neuron
Aspect: zebrafish anatomy

Genes whose perturbation gives this phenotype (1):
- pappaa (pregnancy-associated plasma protein A, pappalysin 1a): (synaptic signaling process quality) pappaa<p170/p170> (TL) ZDB-PUB-180510-2
